Organism: Homo sapiens
Source: GTRD 20.06 (part 6 of 11)
Method: at least one ChIP-seq meta-cluster of the factor in the promoter, -1000 to +100 bp from the transcription start site

Bound genes, continued:
ENSG00000282206, ENSG00000282278, ENSG00000282327, ENSG00000282413, ENSG00000282501, ENSG00000282502, ENSG00000282527, ENSG00000282682, ENSG00000282728, ENSG00000282827, ENSG00000282836, ENSG00000282840, ENSG00000282855, ENSG00000282907, ENSG00000282922, ENSG00000282933, ENSG00000282940, ENSG00000282968, ENSG00000282988, ENSG00000282995, ENSG00000282996, ENSG00000283000, ENSG00000283010, ENSG00000283023, ENSG00000283084,
ENSG00000283117, ENSG00000283138, ENSG00000283142, ENSG00000283143, ENSG00000283151, ENSG00000283179, ENSG00000283182, ENSG00000283186, ENSG00000283187, ENSG00000283189, ENSG00000283196, ENSG00000283197, ENSG00000283208, ENSG00000283224, ENSG00000283229, ENSG00000283233, ENSG00000283234, ENSG00000283245, ENSG00000283251, ENSG00000283269, ENSG00000283270, ENSG00000283277, ENSG00000283299, ENSG00000283321, ENSG00000283332,
ENSG00000283352, ENSG00000283366, ENSG00000283376, ENSG00000283396, ENSG00000283403, ENSG00000283411, ENSG00000283430, ENSG00000283431, ENSG00000283451, ENSG00000283479, ENSG00000283485, ENSG00000283494, ENSG00000283511, ENSG00000283512, ENSG00000283515, ENSG00000283529, ENSG00000283535, ENSG00000283549, ENSG00000283553, ENSG00000283563, ENSG00000283580, ENSG00000283586, ENSG00000283590, ENSG00000283602, ENSG00000283618,
ENSG00000283619, ENSG00000283620, ENSG00000283635, ENSG00000283659, ENSG00000283663, ENSG00000283686, ENSG00000283693, ENTHD1, ENTPD1, ENTPD1-AS1, ENTPD2, ENTPD3, ENTPD3-AS1, ENTPD4, ENTPD5, ENTPD6, ENTPD7, ENTPD8, ENTR1, ENTREP1, ENTREP2, ENTREP3, ENY2, EOGT, EOLA1,
EOLA1-DT, EOLA2, EOLA2-DT, EOMES, EP300, EP300-AS1, EP400, EP400P1, EPAS1, EPB41, EPB41L1, EPB41L2, EPB41L3, EPB41L4A, EPB41L4A-AS3, EPB41L4A-DT, EPB41L4B, EPB41L5, EPB42, EPC1, EPC1-AS1, EPC2, EPCAM, EPCIP, EPCIP-AS1,
EPDR1, EPG5, EPGN, EPHA1, EPHA1-AS1, EPHA10, EPHA2, EPHA4, EPHA5, EPHA5-AS1, EPHA6, EPHA7, EPHA8, EPHB1, EPHB2, EPHB3, EPHB4, EPHB6, EPHX1, EPHX2, EPHX3, EPHX4, EPIC1, EPIST, EPM2A,
EPM2A-DT, EPM2AIP1, EPN1, EPN2, EPN3, EPOR, EPPIN, EPPK1, EPRS1, EPS15, EPS15-AS1, EPS15L1, EPS8, EPS8L1, EPS8L2, EPS8L3, EPSTI1, EPX, ERAL1, ERAP1, ERAP2, ERAS, ERBB2, ERBB3, ERBB4,
ERBIN, ERC1, ERC2, ERCC1, ERCC2, ERCC3, ERCC4, ERCC5, ERCC6, ERCC6L, ERCC6L2, ERCC6L2-AS1, EREG, ERF, ERFE, ERFL, ERG, ERG28, ERGIC1, ERGIC2, ERGIC3, ERH, ERI1, ERI2, ERI3,
ERI3-IT1, ERICH1, ERICH2, ERICH3, ERICH4, ERICH5, ERICH6, ERICH6-AS1, ERICH6B, ERLEC1, ERLIN1, ERLIN2, ERLN, ERLNC1, ERMAP, ERMARD, ERMN, ERMP1, ERN1, ERN2, ERO1A, ERO1B, ERP27, ERP29, ERRFI1,
ERV3-1, ERVH48-1, ERVK3-1, ERVMER34-1, ERVV-2, ESAM, ESAM-AS1, ESCO1, ESCO2, ESD, ESF1, ESPL1, ESPN, ESPNL, ESR1, ESR2, ESRG, ESRP1, ESRP2, ESRRA, ESRRB, ESRRG, ESYT1, ESYT2, ESYT3,
ETAA1, ETF1, ETFA, ETFB, ETFBKMT, ETFDH, ETFRF1, ETHE1, ETNK1, ETNK1-DT, ETNK2, ETNPPL, ETS1, ETS1-AS1, ETS2, ETV1, ETV2, ETV3, ETV4, ETV5, ETV6, ETV7, EVA1A, EVA1A-AS, EVA1B,
EVA1C, EVC, EVC2, EVI2A, EVI5, EVI5L, EVL, EVPL, EVPLL, EVX1, EVX1-AS, EWSAT1, EWSR1, EXD1, EXD2, EXD3, EXO1, EXO5, EXOC1, EXOC1L, EXOC2, EXOC3, EXOC3L1, EXOC3L2, EXOC3L4,
EXOC5, EXOC5P1, EXOC6, EXOC6B, EXOC7, EXOC8, EXOG, EXOSC1, EXOSC10, EXOSC3, EXOSC4, EXOSC5, EXOSC6, EXOSC7, EXOSC8, EXOSC9, EXPH5, EXT1, EXT2, EXTL1, EXTL2, EXTL3, EXTL3-AS1, EYA1, EYA2-AS1,
EYA3, EYA4, EYS, EZH1, EZH2, EZR, EZR-AS1, F10, F11, F11-AS1, F11R, F12, F13A1, F2R, F2RL1, F2RL2, F2RL3, F3, F5, F7, F8, F8A1, FA2H, FAABTP, FAAH,
FAAP100, FAAP20, FAAP24, FABP12P1, FABP3, FABP5, FABP5P3, FABP6, FADD, FADS1, FADS2, FADS3, FADS6, FAF1, FAF2, FAH, FAHD1, FAHD2A, FAIM, FAIM2, FALEC, FAM107A, FAM107B, FAM110A, FAM110B,
FAM110C, FAM110D, FAM111A, FAM111A-DT, FAM111B, FAM114A1, FAM114A2, FAM117A, FAM117B, FAM120A, FAM120AOS, FAM120B, FAM120C, FAM124A, FAM124B, FAM131A, FAM131B, FAM131B-AS2, FAM131C, FAM133B, FAM135A, FAM135A-AS1, FAM13A, FAM13B, FAM13C,
FAM149A, FAM149B1, FAM149DP, FAM151A, FAM151AP1, FAM151B, FAM151B-DT, FAM153CP, FAM156A, FAM161A, FAM161B, FAM162A, FAM162B, FAM163A, FAM163B, FAM167A, FAM167B, FAM168A, FAM168B, FAM169A, FAM169BP, FAM171A1, FAM171B, FAM174A-DT, FAM174B,
FAM174C, FAM177B, FAM178B, FAM180A, FAM180B, FAM181A, FAM181A-AS1, FAM184A, FAM184B, FAM185A, FAM186A, FAM186B, FAM187A, FAM193A, FAM193B, FAM194C, FAM197Y1, FAM199X, FAM204A, FAM20A, FAM20B, FAM20C, FAM216A, FAM217A, FAM217B,
FAM218A, FAM219A, FAM219B, FAM21EP, FAM220A, FAM221A, FAM221B, FAM222A, FAM222A-AS1, FAM222B, FAM227A, FAM227B, FAM228A, FAM228B, FAM229A, FAM229B, FAM234A, FAM234B, FAM237A, FAM237B, FAM238A, FAM239A, FAM239B, FAM240C, FAM241A,
FAM241B, FAM242A, FAM24B, FAM25A, FAM25BP, FAM30A, FAM32A, FAM3A, FAM3B, FAM3C, FAM3D, FAM41C, FAM43A, FAM43B, FAM47E, FAM47E-STBD1, FAM50A, FAM50B, FAM53A, FAM53B, FAM66B, FAM76A, FAM76B, FAM78A, FAM78B,
FAM81A, FAM81B, FAM86B1, FAM86B3P, FAM86C1P, FAM86C2P, FAM86DP, FAM86EP, FAM86FP, FAM86GP, FAM86HP, FAM86JP, FAM86KP, FAM87A, FAM87B, FAM89A, FAM89B, FAM8A1, FAM90A1, FAM91A1, FAM9B, FAM9C, FAN1, FANCA, FANCB,
FANCD2, FANCD2OS, FANCE, FANCG, FANCI, FANCL, FANCM, FANK1, FAP, FAR1, FAR2, FARP1, FARP2, FARS2, FARS2-AS1, FARS2-AS2, FARSA, FAS, FASLG, FASN, FASTK, FASTKD1, FASTKD2, FASTKD3, FASTKD4,
FAT1, FAT2, FAT3, FAT4, FAU, FAUP3, FAUP4, FAXC, FAXDC2, FBF1, FBH1, FBL, FBLIM1, FBLL1, FBLN1, FBLN2, FBLN5, FBLN7, FBN1, FBN1-DT, FBN2, FBN3, FBP2, FBRS, FBRSL1,
FBXL12, FBXL13, FBXL14, FBXL15, FBXL16, FBXL17, FBXL18, FBXL19, FBXL19-AS1, FBXL2, FBXL20, FBXL22, FBXL3, FBXL4, FBXL5, FBXL6, FBXL7, FBXL8, FBXL9P, FBXO10, FBXO11, FBXO15, FBXO16, FBXO17, FBXO2,
FBXO21, FBXO22, FBXO24, FBXO25, FBXO27, FBXO28, FBXO3, FBXO30, FBXO31, FBXO32, FBXO33, FBXO34, FBXO34-AS1, FBXO36, FBXO38, FBXO39, FBXO4, FBXO41, FBXO42, FBXO43, FBXO44, FBXO45, FBXO46, FBXO48, FBXO5,
FBXO6, FBXO7, FBXO8, FBXO9, FBXW10, FBXW11, FBXW2, FBXW5, FBXW7, FBXW8, FBXW9, FCAR, FCER2, FCGR2A, FCGRT, FCHO1, FCHO2, FCHSD1, FCHSD2, FCMR, FCN1, FCN2, FCN3, FCRL1, FCRL6,
FCRLA, FCRLB, FCSK, FDFT1, FDPS, FDPSP4, FDX1, FDX2, FDXACB1, FDXR, FECH, FEM1A, FEM1AP3, FEM1B, FEM1C, FEN1, FENDRR, FER, FER1L4, FER1L5, FERMT1, FERMT2, FERMT3, FERP1, FERRY3,
FES, FETUB, FEV, FEZ2, FEZF1, FEZF1-AS1, FEZF2, FFAR1, FFAR2, FFAR4, FGD2, FGD3, FGD4, FGD5, FGD5-AS1, FGD5P1, FGD6, FGF1, FGF10, FGF11, FGF12, FGF12-AS1, FGF13, FGF14, FGF14-AS2,
FGF14-IT1, FGF17, FGF18, FGF2, FGF20, FGF22, FGF3, FGF4, FGF5, FGF6, FGF7, FGF8, FGF9, FGFBP1, FGFBP2, FGFBP3-AS1, FGFR1, FGFR1OP2, FGFR2, FGFR3, FGFR4, FGFRL1, FGGY, FGL1, FGR,
FH, FHAD1, FHDC1, FHIP1A, FHIP1A-DT, FHIP1B, FHIP2A, FHIP2B, FHIT, FHL1, FHL1P1, FHL2, FHL3, FHOD1, FHOD3, FHP1, FIBCD1, FIBP, FICD, FIG4, FIGN, FIGNL1, FIGNL2, FIGNL2-DT, FILIP1,
FILIP1L, FIP1L1, FIRRM, FIS1, FITM1, FITM2, FIZ1, FJX1, FKBP10, FKBP11, FKBP14, FKBP15, FKBP1A, FKBP1B, FKBP2, FKBP3, FKBP4, FKBP5, FKBP6, FKBP6P2, FKBP7, FKBP8, FKBP9, FKBPL, FKRP,
FKTN, FKTN-AS1, FLACC1, FLAD1, FLCN, FLG, FLG-AS1, FLI1, FLII, FLJ13224, FLJ30679, FLJ33534, FLJ38576, FLJ40194, FLNA, FLNB, FLNC, FLNC-AS1, FLOT1, FLOT2, FLRT2, FLRT2-AS1, FLRT3, FLT1, FLT1P1,
FLT3, FLT3LG, FLT4, FLVCR1, FLVCR1-DT, FLVCR2, FLVCR2-AS1, FLYWCH1, FLYWCH1-AS1, FLYWCH2, FMC1, FMC1-LUC7L2, FMN1, FMN2, FMNL1, FMNL1-AS1, FMNL2, FMNL3, FMO1, FMO2, FMO3, FMO4, FMO5, FMO9P, FMOD,
FMR1, FMR1-AS1, FN1, FN3K, FN3KRP, FNBP1, FNBP1L, FNBP4, FNDC1, FNDC1-AS1, FNDC1-IT1, FNDC10, FNDC11, FNDC3A, FNDC3B, FNDC4, FNDC5, FNDC7, FNIP1, FNIP2, FNTA, FNTB, FO393419.2, FO680682.1, FO704657.1,
FOCAD, FOCAD-AS1, FOLH1, FOLR1, FOLR3, FOLR3P1, FOS, FOSB, FOSL1, FOSL2, FOSL2-AS1, FOXA1, FOXA2, FOXA3, FOXB2, FOXC1, FOXC2, FOXD1, FOXD2, FOXD2-AS1, FOXD3, FOXD3-AS1, FOXF1, FOXG1, FOXH1,
FOXI1, FOXI3, FOXJ1, FOXJ2, FOXJ3, FOXK1, FOXK2, FOXL1, FOXL2, FOXL2NB, FOXM1, FOXN1, FOXN2, FOXN3, FOXN3-AS1, FOXN3-AS2, FOXN4, FOXO1, FOXO1B, FOXO3, FOXO4, FOXO6-AS1, FOXP1, FOXP2, FOXP4,
FOXP4-AS1, FOXQ1, FOXRED1, FOXRED2, FOXS1, FP565171.1, FPGS, FPGT, FPGT-TNNI3K, FRA10AC1, FRAS1, FRAT1, FRAT2, FREM3, FREY1, FRG1, FRG1-DT, FRG1BP, FRG1CP, FRG1FP, FRG1HP, FRG1JP, FRG2MP, FRK, FRMD1,
FRMD3, FRMD3-AS1, FRMD4A, FRMD4B, FRMD5, FRMD6, FRMD6-AS1, FRMD7, FRMD8, FRMPD1, FRMPD2, FRRS1, FRS2, FRS3, FRY, FRYL, FRZB, FSAF1, FSBP, FSCN1, FSCN2, FSCN3, FSD1, FSD1L, FSHR,
FSIP1, FSIP2, FST, FSTL1, FSTL3, FSTL4, FSTL5, FTCD, FTCD-AS1, FTCDNL1, FTH1, FTL, FTLP8, FTMT, FTO, FTSJ1, FTSJ3, FTX, FUBP1, FUBP3, FUCA1, FUCA2, FUNDC1, FUNDC2, FUOM,
FURIN, FUS, FUT1, FUT6, FUT7, FUT8, FUT9, FUZ, FXN, FXR1, FXR2, FXYD1, FXYD2, FXYD3, FXYD5, FXYD6, FXYD6-FXYD2, FXYD7, FYB1, FYB2, FYCO1, FYN, FYTTD1, FZD1, FZD10,
FZD10-AS1, FZD2, FZD3, FZD4, FZD4-DT, FZD5, FZD6, FZD7, FZD8, FZD9, FZR1, G2E3, G3BP1, G3BP2, G6PC3, G6PD, GAA, GAB1, GAB2, GAB4, GABARAP, GABARAPL1, GABARAPL2, GABARAPL3, GABBR1,
GABBR2, GABPA, GABPB1, GABPB2, GABRA1, GABRA4, GABRA5, GABRA6, GABRB1, GABRB3, GABRD, GABRE, GABRG3, GABRP, GABRQ, GABRR1, GAD1, GAD2, GADD45A, GADD45B, GADD45G, GADD45GIP1, GADL1, GAGE13, GAK,
GAL, GAL3ST1, GAL3ST3, GAL3ST4, GALC, GALE, GALK1, GALK2, GALNS, GALNT1, GALNT10, GALNT11, GALNT12, GALNT13, GALNT14, GALNT15, GALNT16, GALNT18, GALNT18-AS1, GALNT2, GALNT3, GALNT4, GALNT5, GALNT6, GALNT7-DT,
GALNT8, GALNT9, GALR1, GALR2, GALT, GAMT, GAN, GANAB, GANC, GAP43, GAPDH, GAPDHP51, GAPDHP62, GAPLINC, GAPVD1, GAR1, GAR1-DT, GAREM1, GAREM2, GARIN1B, GARIN5A, GARIN5B, GARIN6, GARNL3, GARRE1,
GARS1, GARS1P1, GART, GAS1, GAS1RR, GAS2, GAS2L1, GAS2L1P2, GAS2L3, GAS5, GAS6, GAS6-DT, GAS7, GAS8-AS1, GASK1A, GASK1B, GASK1B-AS1, GATA2, GATA3, GATA3-AS1, GATA4, GATA5, GATA6, GATA6-AS1, GATAD1,
GATAD2A, GATAD2B, GATB, GATC, GATD1, GATD1-DT, GATM, GAU1, GBA1, GBA1LP, GBA2, GBE1, GBF1, GBGT1, GBP1, GBP5, GBP6, GBX1, GBX2, GBX2-AS1, GCA, GCAT, GCAWKR, GCC1, GCC2,
GCC2-AS1, GCDH, GCFC2, GCGR, GCH1, GCHFR, GCK, GCLC, GCLM, GCM1, GCM2, GCN1, GCNAP1, GCNT1, GCNT2, GCNT2P1, GCNT3, GCOM1, GCSAM, GCSAML, GCSH, GCSHP2, GCSIR, GDA, GDAP1,
GDAP2, GDE1, GDF1, GDF10, GDF11, GDF15, GDF2, GDF5, GDF6, GDF7, GDF9, GDI1, GDI2, GDNF, GDPD1, GDPD3, GDPD4, GDPD5, GDPGP1, GEM, GEMIN2, GEMIN4, GEMIN5, GEMIN6, GEMIN7,
GEMIN8, GEN1, GET1, GET3, GET4, GFAP, GFER, GFI1, GFI1B, GFM1, GFM2, GFOD1, GFOD2, GFOD3P, GFPT1, GFPT2, GFRA1, GFRA2, GFUS, GFY, GGA1, GGA2, GGA3, GGACT, GGCT,
GGCTP1, GGCX, GGH, GGN, GGNBP2, GGPS1, GGT1, GGT5, GGT6, GGT7, GGTA1, GGTLC2, GH1, GH2, GHDC, GHR, GHRHR, GHRL, GHRLOS, GHSR, GID4, GID8, GIGYF1, GIGYF2, GIHCG,
GIMAP3P, GIMAP7, GIMAP8, GIN1, GINM1, GINS1, GINS2, GINS3, GINS4, GIPC1, GIPC2, GIPR, GIRGL, GIT1, GIT2, GJA1, GJA3, GJA4, GJA5, GJB1, GJB2, GJB3, GJB4, GJB5, GJB6,
GJC1, GJC2, GJC3, GJD2, GJD2-DT, GJD3, GJD4-AS1, GK, GK5, GKAP1, GKN1, GLA, GLB1, GLB1L, GLB1L2, GLB1L3, GLCCI1, GLCE, GLDC, GLDN, GLE1, GLG1, GLI1, GLI2, GLI3,
GLI4, GLIPR1, GLIPR1L1, GLIPR1L2, GLIPR2, GLIS1, GLIS2, GLIS2-AS1, GLIS3, GLMN, GLMP, GLO1, GLOD4, GLP2R, GLRA1, GLRB, GLRX, GLRX2, GLRX3, GLRX5, GLS, GLS2, GLT1D1, GLT8D1, GLT8D2,
GLTC1, GLTP, GLUD1, GLUD1P2, GLUD1P3, GLUL, GLYATL1, GLYCTK, GLYR1, GM2A, GMCL1, GMCL2, GMDS, GMDS-DT, GMEB1, GMEB2, GMFB, GMFG, GMIP, GML, GMNC, GMNN, GMPPA, GMPPB, GMPR,
GMPR2, GMPS, GMPSP1, GNA11, GNA12, GNA13, GNA14, GNA15, GNA15-DT, GNAI1, GNAI2, GNAI3, GNAL, GNAO1, GNAO1-DT, GNAQ, GNAS, GNAS-AS1, GNAT1, GNAT2, GNAZ, GNB1, GNB1-DT, GNB1L, GNB2,
GNB3, GNB4, GNB5, GNE, GNG12, GNG12-AS1, GNG13, GNG2, GNG4, GNG5, GNG5B, GNG7, GNG8, GNGT1, GNGT2, GNL1, GNL2, GNL3, GNL3L, GNL3LP1, GNLY, GNMT, GNPAT, GNPDA1, GNPNAT1,
GNPTAB, GNPTG, GNRHR2, GNS, GOLGA1, GOLGA2, GOLGA2P10, GOLGA2P11, GOLGA2P5, GOLGA3, GOLGA4, GOLGA4-AS1, GOLGA5, GOLGA7, GOLGA7B, GOLGA7B-DT, GOLGA8A, GOLGA8B, GOLGB1, GOLIM4, GOLM1, GOLM2, GOLPH3, GOLPH3L, GOLT1A,
GON4L, GON7, GOPC, GORAB, GORAB-AS1, GORASP1, GORASP2, GOSR1, GOSR2, GOT1, GOT1-DT, GOT2, GOT2P6, GP1BB, GP2, GPA33, GPAA1, GPALPP1, GPAM, GPANK1, GPAT3, GPAT4, GPATCH1, GPATCH11, GPATCH2L,
GPATCH3, GPATCH4, GPATCH8, GPBAR1, GPBP1, GPBP1L1, GPC1, GPC1-AS1, GPC2, GPC3, GPC4, GPC5, GPC6, GPCPD1, GPD1L, GPD2, GPER1, GPHA2, GPHB5, GPHN, GPHRB, GPI, GPIHBP1, GPKOW, GPLD1,
GPM6A, GPM6B, GPN1, GPN2, GPN3, GPNMB, GPR107, GPR108, GPR12, GPR132, GPR137, GPR137B, GPR137C, GPR139, GPR141, GPR142, GPR143, GPR146, GPR152, GPR153, GPR155, GPR156, GPR157, GPR158, GPR15LG,
GPR160, GPR161, GPR162, GPR17, GPR173, GPR176, GPR176-DT, GPR179, GPR180, GPR183, GPR19, GPR20, GPR21, GPR22, GPR25, GPR26, GPR27, GPR3, GPR35, GPR37, GPR37L1, GPR39, GPR55, GPR6, GPR61,
GPR63, GPR68, GPR75, GPR75-ASB3, GPR78, GPR83, GPR85, GPR87, GPR88, GPRACR, GPRASP1, GPRC5A, GPRC5B, GPRC5C, GPRC5D-AS1, GPRC6A, GPRIN1, GPRIN2, GPRIN3, GPS1, GPS2, GPSM1, GPSM2, GPSM3, GPT,
GPT2, GPX1, GPX2, GPX3, GPX4, GPX7, GPX8, GRAMD1A, GRAMD1B, GRAMD1C, GRAMD2A, GRAMD2B, GRAMD4, GRAP2, GRB10, GRB14, GRB2, GRB7, GREB1, GREB1L, GREB1L-AS1, GREB1L-DT, GREM1, GREM1-AS1, GREP1,
GRHL1, GRHL2, GRHL2-DT, GRHL3, GRHPR, GRIA1, GRIA2, GRIA3, GRIA4, GRID1, GRID1-AS2, GRID2, GRID2IP, GRIFIN, GRIK1-AS3, GRIK3, GRIK4, GRIK5, GRIN1, GRIN2A, GRIN2B, GRIN2C, GRIN2D, GRIN3A, GRIN3B,
GRINA, GRIP1, GRIP2, GRIPAP1, GRK1, GRK2, GRK3, GRK3-AS1, GRK4, GRK5, GRK6, GRM1, GRM2, GRM4, GRM5P1, GRM6, GRM7, GRM7-AS3, GRM8, GRN, GRP, GRPEL1, GRPEL2, GRPR, GRSF1,
GRTP1, GRWD1, GS1-24F4.2, GSAP, GSC, GSC2, GSDMA, GSDMB, GSDMC, GSDMD, GSDME, GSE1, GSE1-AS1, GSEC, GSG1, GSG1L, GSG1L2, GSK3A, GSK3B, GSK3B-DT, GSKIP, GSN, GSPT1, GSR, GSS,
GSTA4, GSTA9P, GSTCD, GSTK1, GSTM1, GSTM2, GSTM3, GSTM4, GSTM5, GSTO2, GSTO3P, GSTP1, GSTZ1, GSX1, GSX2, GTF2A1, GTF2A1-AS1, GTF2A2, GTF2B, GTF2E1, GTF2E2, GTF2F1, GTF2F2, GTF2F2P2, GTF2H1,
GTF2H2C, GTF2H3, GTF2H4, GTF2H5, GTF2I, GTF2I-AS1, GTF2IP1, GTF2IP12, GTF2IP15, GTF2IP4, GTF2IP9, GTF2IRD1, GTF2IRD1P1, GTF3A, GTF3C1, GTF3C2, GTF3C2-AS1, GTF3C2-AS2, GTF3C3, GTF3C4, GTF3C5, GTF3C6, GTPBP1, GTPBP2, GTPBP3,
GTPBP4, GTPBP6, GTPBP8, GTSE1, GTSE1-DT, GTSF1, GUCD1, GUCY1A1, GUCY1A2, GUCY1B2, GUCY2D, GUCY2GP, GUF1, GUK1, GULP1, GUSB, GUSBP1, GUSBP11, GUSBP5, GVQW3, GXYLT1, GYG1, GYG1P1, GYG2, GYG2P1,
GYPC, GYS1, GZF1, GZMM, H1-0, H1-1, H1-10, H1-2, H1-4, H1-5, H1-6, H1-8, H1-9P, H2AC10P, H2AC11, H2AC12, H2AC13, H2AC14, H2AC17, H2AC20, H2AC21, H2AC25, H2AC7, H2AC8, H2AC9P,
H2AJ, H2AX, H2AZ1, H2AZ2, H2AZ2-DT, H2BC10, H2BC11, H2BC12, H2BC13, H2BC17, H2BC21, H2BC26, H2BC2P, H2BC3, H2BC4, H2BC5, H2BC6, H2BC7, H2BC8, H2BC9, H2BP7, H3-3A, H3-3B, H3-4, H3-5,
H3C1, H3C11, H3C12, H3C6, H3C7, H3C8, H3C9P, H3P17, H3P42, H3Y1, H4C1, H4C13, H4C16, H4C2, H4C3, H4C5, H4C7, H4C8, H4P1, H6PD, HAAO, HABP2, HABP4, HACD1, HACD2,
HACD3, HACD4, HACE1, HACL1, HACL2, HADH, HADHA, HADHB, HAGH, HAGHL, HAGLR, HAL, HAMP, HAND2, HAND2-AS1, HAP1, HAPLN1, HAPLN3, HAPLN4, HAPSTR1, HAR1B, HARBI1, HARS1, HARS2, HAS1,
HAS2-AS1, HAS3, HASPIN, HAT1, HAUS1, HAUS2, HAUS3, HAUS4, HAUS5, HAUS5-DT, HAUS6, HAUS7, HAUS8, HAUS8P1, HAVCR1, HAVCR2, HAX1, HBB, HBD, HBEGF, HBG2, HBM, HBP1, HBQ1, HBS1L,
HBZP1, HCAR2, HCAR3, HCCS, HCCS-DT, HCFC1, HCFC1R1, HCFC2, HCG15, HCG18, HCG20, HCG25, HCG27, HCG4P8, HCG9, HCLS1, HCN1, HCN2, HCN4, HCP5, HCRT, HCRTR1, HCRTR2, HDAC1, HDAC10,
HDAC11, HDAC11-AS1, HDAC2, HDAC3, HDAC4, HDAC4-AS1, HDAC5, HDAC6, HDAC7, HDAC8, HDAC9, HDC, HDDC2, HDDC3, HDGF, HDGFL1, HDGFL2, HDGFL3, HDHD2, HDHD3, HDHD5, HDHD5-AS1, HDIP1, HDLBP, HDX,
HEATR1, HEATR3, HEATR4, HEATR5A, HEATR5A-DT, HEATR5B, HEATR6, HEATR9, HEBP1, HEBP2, HECA, HECTD1, HECTD2, HECTD3, HECTD4, HECW1, HECW2, HECW2-AS1, HEG1, HEIH, HELB, HELLS, HELQ, HELZ, HELZ2,
HEMK1, HEMK2, HENMT1, HEPACAM, HEPHL1, HERC1, HERC2, HERC3, HERC4, HERC5, HERC6, HERPUD1, HERPUD2, HERPUD2-AS1, HES1, HES2, HES3, HES4, HES5, HES6, HEXA, HEXA-AS1, HEXB, HEXD, HEXIM1,
HEXIM2, HEXIM2-AS2, HEY1, HEY2, HEY2-AS1, HGD, HGF, HGFAC, HGH1, HGS, HGSNAT, HHAT, HHATL, HHATL-AS1, HHEX, HHIP, HHIP-AS1, HHIPL1, HHLA2, HIBADH, HIBCH, HIC1, HID1, HID1-AS1, HIF1A,
HIF1A-AS3, HIF1AN, HIF1AP1, HIF3A, HIGD1A, HIGD1AP13, HIGD2A, HIGD2B, HIKESHI, HIKESHIP3, HILPDA, HILPDA-AS1, HINFP, HINT1, HINT2, HINT3, HIP1, HIP1R, HIPK1, HIPK1-AS1, HIPK2, HIPK3, HIRA, HIRIP3, HIST1H3B,
HIVEP1, HIVEP2, HIVEP3, HJURP, HJV, HK1, HK2, HK2-DT, HK3, HKDC1, HLA-A, HLA-B, HLA-C, HLA-DMA, HLA-DOA, HLA-DOB, HLA-DPA1, HLA-DPB1, HLA-DQA1, HLA-F, HLA-G, HLA-J, HLA-V, HLCS, HLCS-AS1,
HLF, HLTF, HLTF-AS1, HLX, HLX-AS1, HM13, HM13-AS1, HMBOX1, HMBS, HMCES, HMCN1, HMCN2, HMG20A, HMG20B, HMGA1, HMGA2, HMGA2-AS1, HMGB1, HMGB1P11, HMGB1P33, HMGB1P35, HMGB1P50, HMGB1P7, HMGB2, HMGB3,
HMGB3P14, HMGB3P22, HMGB3P4, HMGCL, HMGCR, HMGCS1, HMGCS1P1, HMGCS2, HMGN1, HMGN1P12, HMGN1P13, HMGN1P17, HMGN1P19, HMGN1P8, HMGN2, HMGN3, HMGN3-AS1, HMGN4, HMGN5, HMGXB3, HMGXB4, HMMR, HMOX1, HMOX2, HMSD,
HNF1A, HNF1A-AS1, HNF4A, HNF4A-AS1, HNF4G, HNRNPA0, HNRNPA1, HNRNPA2B1, HNRNPA3, HNRNPA3P15, HNRNPA3P16, HNRNPAB, HNRNPC, HNRNPCL1, HNRNPD, HNRNPDL, HNRNPF, HNRNPH1, HNRNPH3, HNRNPK, HNRNPKP3, HNRNPL, HNRNPLL, HNRNPM, HNRNPMP1,
HNRNPR, HNRNPU, HNRNPUL1, HNRNPUL2, HNRNPUL2-BSCL2, HOGA1, HOMER1, HOMER2, HOMER3, HOMEZ, HOOK1, HOOK2, HOOK3, HOPX, HORMAD1, HORMAD2, HORMAD2-AS1, HOTAIR, HOTAIRM1, HOXA-AS3, HOXA1, HOXA10, HOXA10-AS, HOXA10-HOXA9, HOXA11,
HOXA11-AS, HOXA13, HOXA2, HOXA3, HOXA4, HOXA5, HOXA6, HOXA7, HOXA9, HOXB-AS1, HOXB-AS3, HOXB2, HOXB3, HOXB5, HOXB6, HOXB7, HOXB8, HOXB9, HOXC-AS1, HOXC-AS2, HOXC10, HOXC13, HOXC13-AS, HOXC4, HOXC6,
HOXC9, HOXD1, HOXD10, HOXD11, HOXD13, HOXD3, HOXD8, HOXD9, HP1BP3, HPCA, HPCAL1, HPCAL4, HPD, HPF1, HPGD, HPN, HPN-AS1, HPRT1, HPS1, HPS3, HPS4, HPS5, HPS6, HPSE, HPX,
HR, HRAS, HRAT17, HRC, HRCT1, HRGP2, HRH1, HRH3, HRK, HROB, HS1BP3, HS1BP3-IT1, HS2ST1, HS3ST1, HS3ST2, HS3ST3A1, HS3ST3B1, HS3ST4, HS3ST5, HS3ST6, HS6ST1, HS6ST2, HS6ST3, HSBP1, HSBP1L1,
HSCB, HSD11B1, HSD11B1L, HSD11B2, HSD17B1, HSD17B1-AS1, HSD17B10, HSD17B11, HSD17B12, HSD17B14, HSD17B2, HSD17B3, HSD17B4, HSD17B6, HSD17B7, HSD17B8, HSD3B7, HSD52, HSDL1, HSDL2, HSF1, HSF2, HSF2BP, HSF4, HSF5,
HSH2D, HSP90AA1, HSP90AB1, HSP90B1, HSP90B2P, HSP90B3P, HSPA12A, HSPA12A-AS1, HSPA12B, HSPA14, HSPA1A, HSPA1B, HSPA1L, HSPA2, HSPA2-AS1, HSPA4, HSPA4L, HSPA5, HSPA5-DT, HSPA5P1, HSPA6, HSPA7, HSPA8, HSPA9, HSPB1,
HSPB2, HSPB2-C11orf52, HSPB3, HSPB6, HSPB7, HSPB8, HSPB9, HSPBAP1, HSPBP1, HSPD1, HSPD1P5, HSPD1P7, HSPE1, HSPE1-MOB4, HSPE1P22, HSPE1P27, HSPG2, HSPH1, HTATIP2, HTATSF1, HTD2, HTR1B, HTR1D, HTR2A, HTR3A,
HTR3C, HTR4, HTR5A, HTR5BP, HTR6, HTR7, HTR7P1, HTRA1, HTRA2, HTRA3, HTT, HTT-AS, HUNK, HUS1, HUS1B, HUWE1, HVCN1, HYAL1, HYAL2, HYAL3, HYCC1, HYCC2, HYDIN, HYI, HYI-AS1,
HYLS1, HYMAI, HYOU1, HYPK, IAH1, IAPP, IARS1, IARS2, IBA57, IBA57-DT, IBSP, IBTK, ICA1, ICA1L, ICAM1, ICAM2, ICAM3, ICAM4, ICAM4-AS1, ICAM5, ICE1, ICE2, ICMT, ICMT-DT, ID1,
ID2, ID2-AS1, ID3, IDE, IDH1, IDH1-AS1, IDH2, IDH3A, IDH3B, IDH3G, IDI1, IDI2, IDI2-AS1, IDNK, IDO1, IDS, IDUA, IER2, IER3, IER3IP1, IER5, IER5L, IFFO1, IFFO2, IFI16,
IFI27, IFI27L1, IFI27L2, IFI30, IFI35, IFI44L, IFI6, IFIT1, IFIT2, IFIT3, IFIT5, IFITM1, IFITM10, IFITM2, IFITM3P2, IFITM4P, IFNA14, IFNAR1, IFNAR2, IFNGR1, IFNGR2, IFNL1, IFNL4P1, IFNLR1, IFNNP,
IFRD1, IFRD2, IFT122, IFT140, IFT172, IFT20, IFT22, IFT25, IFT27, IFT38, IFT43, IFT46, IFT54, IFT56, IFT57, IFT70A, IFT70B, IFT74, IFT74-AS1, IFT80, IFT81, IFT88, IFTAP, IGBP1C, IGDCC3,
IGDCC4, IGF1, IGF1R, IGF2, IGF2-AS, IGF2BP1, IGF2BP2, IGF2BP2-AS1, IGF2BP3, IGF2R, IGFALS, IGFBP1, IGFBP2, IGFBP3, IGFBP4, IGFBP5, IGFBP6, IGFBP7, IGFBP7-AS1, IGFBPL1, IGFL1, IGFL1P2, IGFL2-AS1, IGFL3, IGFL4,
IGFLR1, IGFN1, IGHA1, IGHA2, IGHD, IGHD1-20, IGHD1-7, IGHD2-8, IGHD3-10, IGHD3-16, IGHD3-3, IGHD3-9, IGHD4-11, IGHD4-4, IGHD6-13, IGHD6-19, IGHD6-6, IGHD7-27, IGHE, IGHJ1, IGHJ1P, IGHJ2, IGHJ2P, IGHJ3, IGHJ4,
IGHMBP2, IGHV3-29, IGHV3-32, IGHV3-63, IGHV3-74, IGHVII-33-1, IGKV2-18, IGLC1, IGLC7, IGLCOR22-2, IGLJ5, IGLL5, IGLV2-11, IGLV2-33, IGLV3-16, IGLV3-6, IGLV5-37, IGLVI-63, IGLVIV-53, IGLVV-58, IGLVVII-41-1, IGSF10, IGSF11, IGSF11-AS1, IGSF21,
IGSF23, IGSF3, IGSF6, IGSF8, IGSF9, IGSF9B, IHH, IHO1, IK, IKBIP, IKBKB, IKBKB-DT, IKBKE-AS1, IKBKG, IKZF1, IKZF2, IKZF3, IKZF4, IKZF5, IL10, IL10RA, IL10RB, IL11, IL11RA, IL12A,
IL12A-AS1, IL12B, IL12RB1, IL12RB2, IL13RA1, IL13RA2, IL15, IL15RA, IL16, IL17B, IL17C, IL17D, IL17RA, IL17RB, IL17RC, IL17RD, IL17RE, IL17REL, IL18BP, IL18R1, IL19, IL1B, IL1R1, IL1R2, IL1RAP,
IL1RN, IL20, IL20RA, IL21, IL21-AS1, IL21R, IL22RA1, IL24, IL27RA, IL2RA, IL2RB, IL2RG, IL3, IL31, IL31RA, IL32, IL34, IL36G, IL36R, IL36RN, IL40, IL4I1, IL4R, IL5, IL5RA,
IL6, IL6R, IL6RP1, IL6ST, IL6ST-DT, IL7, IL7R, IL9R, IL9RP4, IL9RP6, ILDR1, ILDR2, ILF2, ILF2P1, ILF3, ILF3-DT, ILK, ILKAP, ILRUN, ILRUN-AS1, IMMP1L, IMMP2L, IMMT, IMP3, IMP4,
IMPA1, IMPA2, IMPACT, IMPDH1, IMPDH1P10, IMPDH2, IMPG1, INA, INAFM1, INAFM2, INAVA, INCA1, INCENP, INF2, ING1, ING2, ING2-DT, ING3, ING5, INGX, INHA, INHBA, INHBB, INHBE, INIP,
INKA1, INKA2, INKA2-AS1, INMT, INO80, INO80B, INO80B-WBP1, INO80C, INO80D, INO80E, INPP1, INPP4A, INPP4B, INPP5A, INPP5B, INPP5D, INPP5E, INPP5F, INPP5J, INPP5K, INPPL1, INS, INS-IGF2, INSC, INSIG1,
INSIG1-DT, INSIG2, INSL4, INSM1, INSM2, INSR, INSYN1, INSYN2A, INSYN2B, INTS1, INTS10, INTS11, INTS12, INTS13, INTS14, INTS15, INTS2, INTS3, INTS4, INTS5, INTS6, INTS6-AS1, INTS6P1, INTS8, INTS9,
INTU, INVS, IP6K1, IP6K2, IPCEF1, IPMK, IPO11, IPO13, IPO4, IPO5, IPO7, IPO8, IPPK, IQANK1, IQCB1, IQCC, IQCE, IQCF2, IQCH, IQCH-AS1, IQCJ, IQCK, IQCM, IQCN, IQGAP1,
IQGAP2, IQGAP3, IQSEC1, IQSEC2, IQSEC3, IQSEC3-AS3, IQSEC3P3, IQUB, IRAG1, IRAG1-AS1, IRAG2, IRAK1, IRAK1BP1, IRAK2, IRAK3, IRAK4, IREB2, IRF1, IRF2, IRF2-DT, IRF2BP1, IRF2BP2, IRF2BPL, IRF3, IRF4,
IRF5, IRF6, IRF7, IRF8, IRF9, IRGM, IRGQ, IRS1, IRS2, IRX1, IRX2, IRX3, IRX4, IRX4-DT, IRX5, IRX6, ISCA1, ISCA2, ISCU, ISG15, ISG20, ISG20L2, ISL1, ISL1-DT, ISLR,
ISLR2, ISM1, ISM2, ISOC1, ISOC2, IST1, ISY1, ISY1-RAB43, ISYNA1, ITCH, ITFG1, ITFG2, ITFG2-AS1, ITGA1, ITGA10, ITGA11, ITGA2, ITGA2-AS1, ITGA2B, ITGA3, ITGA4, ITGA5, ITGA6, ITGA7, ITGA8,
ITGA9, ITGA9-AS1, ITGAE, ITGAL, ITGAM, ITGAV, ITGB1, ITGB1-DT, ITGB1BP1, ITGB2, ITGB3, ITGB3BP, ITGB4, ITGB5, ITGB7, ITGB8, ITGB8-AS1, ITGBL1, ITIH1, ITIH2, ITIH3, ITIH4, ITIH4-AS1, ITIH5, ITK,
ITLN2, ITM2B, ITM2C, ITPA, ITPK1, ITPKA, ITPKB, ITPKC, ITPR1, ITPR1-DT, ITPR2, ITPR3, ITPRID2, ITPRIP, ITPRIPL1, ITPRIPL2, ITSN1, ITSN2, IVD, IVL, IVNS1ABP, IWS1, IYD, IZUMO1, IZUMO1R,
IZUMO2, IZUMO3, IZUMO4, JADE1, JADE2, JAG1, JAG2, JAK1, JAK2, JAK3, JAKMIP1, JAKMIP1-DT, JAKMIP3, JAM2, JAM3, JARID2, JARID2-AS1, JDP2, JHY, JKAMP, JMJD1C, JMJD1C-AS1, JMJD4, JMJD4P1, JMJD6,
JMJD7, JMJD7-PLA2G4B, JMJD8, JMY, JOSD1, JOSD2, JPH1, JPH2, JPH3, JPH4, JPT1, JPT2, JPX, JRK, JRKL, JSRP1, JTB, JTB-DT, JTBP1, JUN, JUNB, JUND, JUP, KALRN, KANK1,
KANK1-AS1, KANK2, KANK3, KANK4, KANSL1, KANSL1-AS1, KANSL1L, KANSL2, KANSL3, KARS1, KARS1P2, KASH5, KAT14, KAT2A, KAT2B, KAT5, KAT6A, KAT6B, KAT7, KAT7P1, KAT8, KATNA1, KATNAL1, KATNAL2, KATNB1,
KATNBL1, KATNBL1P5, KATNIP, KAZALD1, KAZALD1-DT, KAZN, KBTBD11-AS1, KBTBD11-OT1, KBTBD12, KBTBD2, KBTBD3, KBTBD4, KBTBD6, KBTBD6-DT, KBTBD7, KBTBD8, KC6, KCMF1, KCNA1, KCNA2, KCNA3, KCNA4, KCNA5, KCNA6-AS1, KCNA7,
KCNAB1, KCNAB2, KCNAB3, KCNB1, KCNB2, KCNC1, KCNC3, KCNC4, KCNC4-DT, KCND3-AS1, KCNE1, KCNE2, KCNE3, KCNE4, KCNF1, KCNG1, KCNG2, KCNG3, KCNG4, KCNH1, KCNH2, KCNH3, KCNH4, KCNH5, KCNH6,
KCNH7, KCNH8, KCNIP1, KCNIP1-AS1, KCNIP2, KCNIP2-AS1, KCNIP3, KCNIP4, KCNJ1, KCNJ10, KCNJ11, KCNJ12, KCNJ14, KCNJ15, KCNJ16, KCNJ2, KCNJ2-AS1, KCNJ3, KCNJ4, KCNJ5, KCNJ5-AS1, KCNJ6, KCNK1, KCNK10, KCNK12,
KCNK13, KCNK16, KCNK18, KCNK2, KCNK3, KCNK4, KCNK4-CATSPERZ, KCNK5, KCNK6, KCNK7, KCNK9, KCNMA1, KCNMA1-AS1, KCNMB4, KCNN1, KCNN2, KCNN3, KCNN4, KCNQ1, KCNQ1DN, KCNQ1OT1, KCNQ2, KCNQ3, KCNQ4, KCNQ5,
KCNS1, KCNS2, KCNS3, KCNT1, KCNT2, KCNV1, KCNV2, KCP, KCTD1, KCTD10, KCTD11, KCTD12, KCTD13, KCTD14, KCTD15, KCTD16, KCTD17, KCTD18, KCTD19, KCTD2, KCTD20, KCTD21, KCTD21-AS1, KCTD3, KCTD5,
KCTD6, KCTD7, KCTD8, KCTD9, KDELR1, KDELR2, KDELR3, KDF1, KDM1A, KDM1B, KDM2A, KDM2B, KDM3A, KDM3B, KDM4A, KDM4B, KDM4C, KDM4D, KDM5A, KDM5B, KDM5C, KDM5D, KDM6A, KDM6B, KDM7A,
KDM7A-DT, KDM8, KDR, KDSR, KDSR-DT, KEAP1, KEL, KF456478.1, KF459542.1, KGD4, KHDC1, KHDC1-AS1, KHDC3L, KHDC4, KHDRBS1, KHDRBS2, KHDRBS3, KHK, KHNYN, KHSRP, KHSRPP1, KIAA0040, KIAA0232, KIAA0319, KIAA0319L,
KIAA0408, KIAA0513, KIAA0586, KIAA0753, KIAA0825, KIAA0930, KIAA1143, KIAA1191, KIAA1191P2, KIAA1217, KIAA1328, KIAA1549, KIAA1586, KIAA1614, KIAA1671, KIAA1671-AS1, KIAA1755, KIAA1958, KIAA2012, KIAA2013P1, KICS2, KIDINS220, KIF11, KIF12, KIF13A,
KIF13B, KIF15, KIF16B, KIF17, KIF18A, KIF18B, KIF19, KIF1A, KIF1B, KIF1C, KIF20B, KIF21A, KIF21B, KIF22, KIF23, KIF23-AS1, KIF25, KIF26A, KIF26B, KIF26B-AS1, KIF27, KIF2A, KIF2C, KIF3A, KIF3AP1,
KIF3C, KIF4A, KIF4B, KIF5A, KIF5B, KIF5C, KIF6, KIF7, KIF9, KIFAP3, KIFBP, KIFC1, KIFC2, KIFC3, KILH, KIN, KIR2DL4, KIR3DL1, KIR3DP1, KIRREL1, KIRREL2, KIRREL3, KISS1, KISS1R, KIT,
KITLG, KIZ, KL, KLC1, KLC2, KLC3, KLC4, KLF10, KLF11, KLF13, KLF14, KLF15, KLF16, KLF17, KLF17P2, KLF2, KLF2-DT, KLF3, KLF4, KLF5, KLF6, KLF7, KLF8, KLHDC1, KLHDC10,
KLHDC2, KLHDC3, KLHDC4, KLHDC7A, KLHDC7B, KLHDC8A, KLHDC8B, KLHDC9, KLHL11, KLHL12, KLHL14, KLHL17, KLHL18, KLHL2, KLHL20, KLHL21, KLHL22, KLHL24, KLHL25, KLHL26, KLHL27, KLHL28, KLHL29, KLHL3, KLHL30,
KLHL31, KLHL32, KLHL33, KLHL34, KLHL35, KLHL36, KLHL38, KLHL4, KLHL42, KLHL5, KLHL6-AS1, KLHL7, KLHL8, KLHL9, KLK1, KLK10, KLK11, KLK13, KLK15, KLK2, KLK3, KLK5, KLK6, KLK7, KLK8,
KLK9, KLKP1, KLLN, KLRC1, KLRG1, KLRG2, KLRK1, KMO, KMT2A, KMT2B, KMT2C, KMT2D, KMT2E, KMT5A, KMT5AP3, KMT5B, KMT5C, KNCN, KNDC1, KNL1, KNOP1, KNSTRN, KNTC1, KPNA1, KPNA2,
KPNA3, KPNA4, KPNA6, KPNA7, KPNB1, KPNB1-DT, KPNB1P1, KPTN, KRABD1, KRABD2, KRABD3, KRABD5, KRAS, KRCC1, KREMEN1, KREMEN2, KRI1, KRIT1, KRR1, KRT10, KRT10-AS1, KRT13, KRT14, KRT15, KRT16,
KRT16P4, KRT17, KRT17P3, KRT18, KRT18P1, KRT18P14, KRT18P15, KRT18P21, KRT18P26, KRT18P37, KRT18P39, KRT18P43, KRT18P46, KRT18P5, KRT18P53, KRT18P55, KRT18P56, KRT18P59, KRT18P61, KRT18P66, KRT18P7, KRT19, KRT19P1, KRT23, KRT24,
KRT27, KRT3, KRT31, KRT33B, KRT34, KRT36, KRT38, KRT4, KRT42P, KRT5, KRT6A, KRT6B, KRT6C, KRT7, KRT7-AS, KRT73, KRT73-AS1, KRT75, KRT78, KRT79, KRT8, KRT80, KRT83, KRT85, KRT86,
KRT89P, KRT8P10, KRT8P12, KRT8P32, KRT8P35, KRT8P36, KRT8P37, KRT8P39, KRT8P7, KRT9, KRTAP1-3, KRTAP1-4, KRTAP1-5, KRTAP10-1, KRTAP10-2, KRTAP10-6, KRTAP10-9, KRTAP12-3, KRTAP16-1, KRTAP17-1, KRTAP19-1, KRTAP19-3, KRTAP2-3, KRTAP2-4, KRTAP2-5P,
KRTAP27-1, KRTAP3-1, KRTAP3-2, KRTAP4-2, KRTAP4-5, KRTAP4-6, KRTAP4-8, KRTAP5-1, KRTAP5-14P, KRTAP5-5, KRTAP5-AS1, KRTAP9-4, KRTAP9-6, KRTCAP2, KRTCAP3, KRTDAP, KSR1, KSR2, KTI12, KTN1, KTN1-AS1, KXD1, KY, KYAT1, KYAT3,
L1CAM, L1CAM-AS1, L2HGDH, L3HYPDH, L3MBTL1, L3MBTL2, L3MBTL3, L3MBTL4, LACC1, LACTB, LACTB2, LACTB2-AS1, LACTBL1, LAD1, LAIR1, LAIR2, LAMA1, LAMA2, LAMA3, LAMA4, LAMA5, LAMA5-AS1, LAMB1, LAMB2, LAMB3,
LAMB4, LAMC1, LAMC1-AS1, LAMC2, LAMC3, LAMP1, LAMP3, LAMTOR1, LAMTOR2, LAMTOR3, LAMTOR4, LAMTOR5, LAMTOR5-AS1, LANCL2, LAP3, LAP3P1, LAPTM5, LARGE1, LARGE1-AS1, LARGE2, LARP1, LARP1B, LARP1BP1, LARP4, LARP4B,
LARP4B-DT, LARP6, LARP7, LARP7P1, LARS1, LARS2, LAS1L, LASP1, LASP1NB, LAT, LAT2, LATS1, LATS2, LAX1, LAYN, LBH, LBHD1, LBR, LBX1, LBX1-AS1, LBX2, LCA5, LCA5L, LCAT, LCDR,
LCE1B, LCE1C, LCE1E, LCE2A, LCE2B, LCE2D, LCE3A, LCE3D, LCE3E, LCE4A, LCE6A, LCEP1, LCEP2, LCIIAR, LCK, LCLAT1, LCMT1, LCMT1-AS1, LCMT2, LCN10, LCN12, LCN15, LCN2, LCN6, LCN8

Factor: TP63 (tumor protein p63)
